GO term: negative regulation of translation in response to oxidative stress
Species: Saccharomyces cerevisiae S288C
Database: Gene Ontology annotations
Description: Any process that stops, prevents, or reduces the frequency, rate or extent of translation as a result of oxidative stress, a state often resulting from exposure to high levels of reactive oxygen species, e.g. superoxide anions, hydrogen peroxide (H2O2), and hydroxyl radicals.
Identifier: GO:0032938
Parent terms: is a negative regulation of translational initiation in response to stress; is a regulation of translation in response to oxidative stress; is a regulation of translational initiation in response to stress
Aspect: biological process
Evidence codes: IMP mutant phenotype

Genes annotated directly (1):
- AAT2 (aspartate transaminase AAT2): acts upstream of or within, IMP PMID:35621265
